HLF (HLF transcription factor, PAR bZIP family member)
Homo sapiens, TransmiR v3, ChIP-seq

Level 1: binding at a predicted promoter (276):
hsa-mir-5696, hsa-mir-7973-1, hsa-mir-6757, hsa-mir-7973-2, hsa-mir-6716, hsa-mir-4746, hsa-mir-6796, hsa-mir-583, hsa-mir-3622a, hsa-mir-3941, hsa-mir-885, hsa-mir-6529, hsa-mir-3132, hsa-mir-3928, hsa-mir-1256, hsa-mir-3122, hsa-mir-6872, hsa-mir-4758, hsa-mir-3129, hsa-mir-548d-1, hsa-mir-7150, hsa-mir-617, hsa-mir-4514, hsa-mir-607, hsa-mir-548f-1,
hsa-mir-632, hsa-mir-6512, hsa-mir-548h-2, hsa-mir-765, hsa-mir-489, hsa-mir-4429, hsa-mir-1250, hsa-mir-4289, hsa-mir-3150a, hsa-mir-1915, hsa-mir-4761, hsa-mir-30e, hsa-mir-10394, hsa-mir-3666, hsa-mir-4637, hsa-mir-12136, hsa-mir-5010, hsa-mir-5001, hsa-mir-4530, hsa-mir-3652, hsa-mir-4666a, hsa-mir-3139, hsa-let-7a-2, hsa-mir-933, hsa-mir-4309,
hsa-mir-582, hsa-mir-4526, hsa-mir-6772, hsa-mir-188, hsa-mir-501, hsa-mir-6787, hsa-mir-3926-2, hsa-mir-1825, hsa-mir-4478, hsa-mir-550b-1, hsa-mir-653, hsa-mir-4503, hsa-mir-4312, hsa-mir-6842, hsa-mir-5196, hsa-mir-10392, hsa-mir-660, hsa-mir-4665, hsa-mir-3116-1, hsa-mir-1257, hsa-mir-760, hsa-mir-4654, hsa-mir-3133, hsa-mir-1243, hsa-mir-4661,
hsa-mir-3085, hsa-mir-5584, hsa-mir-4434, hsa-mir-12135, hsa-mir-6871, hsa-mir-4516, hsa-mir-500b, hsa-mir-4453, hsa-mir-22, hsa-mir-6745, hsa-mir-4710, hsa-mir-580, hsa-mir-4718, hsa-mir-4674, hsa-mir-6721, hsa-mir-6080, hsa-mir-6752, hsa-mir-7161, hsa-mir-1249, hsa-mir-10399, hsa-mir-1299, hsa-mir-133b, hsa-mir-550b-2, hsa-mir-8053, hsa-mir-7703,
hsa-mir-4757, hsa-mir-4793, hsa-mir-601, hsa-mir-6077, hsa-mir-3926-1, hsa-mir-4437, hsa-mir-100, hsa-mir-3613, hsa-mir-101-2, hsa-mir-3661, hsa-mir-8086, hsa-mir-7153, hsa-mir-613, hsa-mir-6073, hsa-mir-4749, hsa-mir-558, hsa-mir-1293, hsa-mir-1284, hsa-mir-146b, hsa-mir-125b-1, hsa-mir-4281, hsa-mir-576, hsa-mir-2276, hsa-mir-608, hsa-mir-181b-2,
hsa-mir-4444-1, hsa-mir-29b-1, hsa-mir-606, hsa-mir-618, hsa-mir-548h-5, hsa-mir-3650, hsa-mir-6833, hsa-mir-28, hsa-mir-4750, hsa-mir-1302-10, hsa-mir-4660, hsa-mir-6715b, hsa-mir-5186, hsa-mir-1-1, hsa-mir-502, hsa-mir-6863, hsa-mir-548v, hsa-mir-30c-1, hsa-mir-4295, hsa-mir-7704, hsa-mir-548s, hsa-mir-4498, hsa-mir-15a, hsa-mir-5689, hsa-mir-3681,
hsa-mir-6777, hsa-mir-153-1, hsa-mir-6516, hsa-mir-6843, hsa-mir-3064, hsa-mir-657, hsa-mir-586, hsa-mir-3678, hsa-mir-1304, hsa-mir-532, hsa-mir-29a, hsa-mir-362, hsa-mir-6831, hsa-mir-5702, hsa-mir-597, hsa-mir-12133, hsa-mir-1296, hsa-mir-1302-3, hsa-mir-6832, hsa-mir-7-1, hsa-mir-4679-1, hsa-mir-7157, hsa-mir-3622b, hsa-mir-4729, hsa-mir-4678,
hsa-mir-631, hsa-mir-1289-1, hsa-mir-3145, hsa-mir-6827, hsa-mir-625, hsa-mir-4754, hsa-mir-197, hsa-mir-4795, hsa-mir-1827, hsa-mir-604, hsa-mir-3609, hsa-mir-11401, hsa-mir-4511, hsa-mir-6794, hsa-mir-3675, hsa-mir-6826, hsa-mir-12119, hsa-mir-3198-1, hsa-mir-7107, hsa-mir-3138, hsa-mir-6800, hsa-mir-6785, hsa-mir-4449, hsa-mir-3125, hsa-mir-556,
hsa-mir-6810, hsa-mir-10523, hsa-mir-4638, hsa-mir-107, hsa-mir-550a-2, hsa-mir-5190, hsa-mir-7-3, hsa-mir-4469, hsa-mir-6738, hsa-mir-10525, hsa-mir-6780a, hsa-mir-548at, hsa-mir-4706, hsa-mir-133a-2, hsa-mir-6075, hsa-mir-1302-5, hsa-mir-484, hsa-mir-4696, hsa-mir-548k, hsa-mir-422a, hsa-mir-4258, hsa-mir-1303, hsa-mir-32, hsa-mir-10526, hsa-mir-711,
hsa-mir-4479, hsa-mir-10396a, hsa-mir-4680, hsa-mir-3664, hsa-mir-3921, hsa-mir-12132, hsa-mir-4673, hsa-mir-5047, hsa-mir-6811, hsa-mir-6868, hsa-mir-6775, hsa-mir-6747, hsa-mir-7109, hsa-mir-4670, hsa-mir-1538, hsa-mir-12118, hsa-mir-486-1, hsa-mir-10398, hsa-mir-500a, hsa-mir-3148, hsa-mir-3680-2, hsa-mir-4762, hsa-mir-26a-2, hsa-mir-8082, hsa-mir-338,
hsa-mir-12131, hsa-mir-4470, hsa-mir-8059, hsa-mir-4527, hsa-mir-1258, hsa-mir-6737, hsa-mir-938, hsa-mir-4310, hsa-mir-1469, hsa-mir-371b, hsa-mir-567, hsa-mir-33b, hsa-mir-6844, hsa-mir-181a-2, hsa-mir-629, hsa-mir-3648-2, hsa-mir-3649, hsa-mir-3140, hsa-mir-491, hsa-mir-6819, hsa-mir-3128, hsa-mir-2110, hsa-mir-16-1, hsa-mir-4292, hsa-mir-3529,
hsa-mir-6779

Level 2: binding at a promoter supported by high-throughput data (53):
- hsa-mir-1227
- hsa-mir-1281
- hsa-mir-1282
- hsa-mir-1290
- hsa-mir-1306
- hsa-mir-138-2
- hsa-mir-2467
- hsa-mir-3121
- hsa-mir-3130-2
- hsa-mir-3144
- hsa-mir-3146
- hsa-mir-3160-1
- hsa-mir-3163
- hsa-mir-3179-1
- hsa-mir-3179-4
- hsa-mir-33a
- hsa-mir-3618
- hsa-mir-3651
- hsa-mir-4263
- hsa-mir-4440
- hsa-mir-4441
- hsa-mir-4451
- hsa-mir-4459
- hsa-mir-4485
- hsa-mir-4496
- hsa-mir-4695
- hsa-mir-4741
- hsa-mir-4748
- hsa-mir-4779
- hsa-mir-5009
- hsa-mir-5091
- hsa-mir-5094
- hsa-mir-548an
- hsa-mir-548b
- hsa-mir-548o-2
- hsa-mir-581
- hsa-mir-600
- hsa-mir-638
- hsa-mir-6508
- hsa-mir-6749
- hsa-mir-6750
- hsa-mir-6789
- hsa-mir-6793
- hsa-mir-6814
- hsa-mir-6834
- hsa-mir-6839
- hsa-mir-6846
- hsa-mir-6866
- hsa-mir-6873
- hsa-mir-6883
- hsa-mir-6889
- hsa-mir-7162
- hsa-mir-7850
